Organism: Drosophila melanogaster
Source: Alliance of Genome Resources disease annotations
Evidence codes: IEA electronic annotation

Associated genes (1):
- mfas (midline fasciclin): implicated via orthology, IEA based on TGFBI (Hsa)

Disease: granular corneal dystrophy 2
An corneal granular dystrophy that is characterized by recurrent erosions and stellate or thorn-like opacification located in the cornea, hyaline and amyloid deposits in the stroma, and progressive vision loss later in life, and has material basis in autosomal dominant inheritance of mutation of transforming growth factor beta-induced gene on chromosome 5q31.1, which encodes keratoepithelin. Abnormalities lead to increased hyaline and amyloid protein deposition and disruption of the corneal surface.
Identifier: DOID:0060444
Synonyms: ACD; Avellino corneal dystrophy; CDA; CGD2; combined granular-lattice corneal dystrophies; combined granular-lattice corneal dystrophy
Parent terms: is a granular corneal dystrophy
